Organism: Homo sapiens
Source: miEAA, miRTarBase mature

microRNAs (25):
hsa-miR-6792-3p, hsa-miR-8063, hsa-miR-6749-3p, hsa-miR-622, hsa-miR-3925-3p, hsa-miR-100-3p, hsa-miR-335-5p, hsa-miR-1236-3p, hsa-miR-4659b-3p, hsa-miR-6826-3p, hsa-miR-3121-3p, hsa-miR-6875-3p, hsa-miR-3667-3p, hsa-miR-1470, hsa-miR-193b-3p, hsa-miR-4691-5p, hsa-miR-4659a-3p, hsa-miR-6756-3p, hsa-miR-642a-5p, hsa-miR-4290, hsa-miR-532-5p, hsa-miR-3127-3p, hsa-miR-4667-3p, hsa-miR-4698, hsa-miR-6736-3p

microRNA set: TENM4
